# BOLA3-AS1

Organism: Homo sapiens
Source: miEAA, NPInter precursor

microRNAs (2):
- hsa-mir-194-2
- hsa-mir-421
